ELOVL4 (Homo sapiens): relations recorded in curated interaction databases

ELOVL4 interacts with ADGRE2 (IntAct/BioGRID) [PMID 32296183]; ANKRD46 (IntAct/BioGRID) [PMID 32296183]; APBA1 (BIND) [PMID 9321393]; APOL3 (IntAct/BioGRID) [PMID 32296183]; ATP13A1 (IntAct/BioGRID) [PMID 32296183]; BCL2L1 (IntAct/BioGRID) [PMID 32296183]; BET1 (IntAct/BioGRID) [PMID 32296183]; BIK (IntAct/BioGRID) [PMID 32296183]; BNIP1 (IntAct/BioGRID) [PMID 32296183]; BNIP3 (IntAct/BioGRID) [PMID 32296183]; BSCL2 (BioGRID) [PMID 33961781]; BTN2A2 (IntAct/BioGRID) [PMID 32296183]; C1GALT1 (BioGRID) [PMID 32296183]; CCDC167 (IntAct/BioGRID) [PMID 32296183]; CCL4L1 (IntAct/BioGRID) [PMID 32296183]; CCL4L2 (IntAct/BioGRID) [PMID 32296183]; CCR6 (BioGRID) [PMID 33961781]; CD70 (IntAct/BioGRID) [PMID 32296183]; CERS2 (BioGRID) [PMID 20937905]; CLCA4 (BioGRID) [PMID 32296183]; CLDND2 (IntAct/BioGRID) [PMID 32296183]; CMTM3 (IntAct/BioGRID) [PMID 32296183]; CMTM5 (IntAct/BioGRID) [PMID 32296183]; CMTM7 (IntAct/BioGRID) [PMID 32296183]; COL4A5 (IntAct/BioGRID) [PMID 32296183].
ELOVL4 interacts with CYB5R3 (IntAct/BioGRID) [PMID 32296183]; CYP4F2 (IntAct/BioGRID) [PMID 32296183]; DHRS2 (IntAct/BioGRID) [PMID 30021884]; DPEP1 (BioGRID) [PMID 33961781]; ERG28 (IntAct/BioGRID) [PMID 32296183]; FA2H (IntAct/BioGRID) [PMID 32296183]; FAM177A1 (IntAct/BioGRID) [PMID 32296183]; FAM3C (IntAct/BioGRID) [PMID 32296183]; FAXDC2 (IntAct/BioGRID) [PMID 32296183]; FDFT1 (IntAct/BioGRID) [PMID 32296183]; FKBP8 (IntAct/BioGRID) [PMID 32296183]; FXYD6 (IntAct/BioGRID) [PMID 32296183]; GIMAP1 (IntAct/BioGRID) [PMID 32296183]; GIMAP5 (IntAct/BioGRID) [PMID 32296183]; GOSR2 (IntAct/BioGRID) [PMID 32296183]; GOT1 (BioGRID) [PMID 33961781]; GPR12 (BioGRID) [PMID 33961781]; GPR182 (BioGRID) [PMID 33961781]; GPR37L1 (IntAct/BioGRID) [PMID 32296183]; GYPA (IntAct/BioGRID) [PMID 32296183]; HMOX1 (IntAct/BioGRID) [PMID 32296183]; HMOX2 (IntAct/BioGRID) [PMID 32296183]; HSD3B7 (IntAct/BioGRID) [PMID 32296183]; IER3IP1 (IntAct/BioGRID) [PMID 32296183]; ITGAM (IntAct/BioGRID) [PMID 32296183].
ELOVL4 interacts with JAGN1 (IntAct/BioGRID) [PMID 32296183]; LEPROTL1 (IntAct/BioGRID) [PMID 32296183]; LHFPL5 (IntAct/BioGRID) [PMID 32296183]; LY6D (IntAct/BioGRID) [PMID 32296183]; LYPD3 (BioGRID) [PMID 26186194, 33961781]; LYPD6 (BioGRID) [PMID 26186194, 33961781]; MALL (IntAct/BioGRID) [PMID 32296183]; MMP14 (IntAct/BioGRID) [PMID 32296183]; NINJ2 (IntAct/BioGRID) [PMID 32296183]; ORMDL2 (IntAct/BioGRID) [PMID 32296183]; ORMDL3 (IntAct/BioGRID) [PMID 32296183]; PKMYT1 (IntAct/BioGRID) [PMID 32296183]; PLLP (IntAct/BioGRID) [PMID 32296183]; PLN (IntAct/BioGRID) [PMID 32296183]; PLP1 (IntAct/BioGRID) [PMID 32296183]; PTH2R (BioGRID) [PMID 33961781]; PTPN1 (IntAct/BioGRID) [PMID 32296183]; RAB18 (IntAct/BioGRID) [PMID 32296183]; RTP2 (IntAct/BioGRID) [PMID 32296183]; SEC22A (IntAct/BioGRID) [PMID 32296183]; SEC22B (IntAct/BioGRID) [PMID 32296183]; SEC62 (BioGRID) [PMID 34079125]; SERF1A (IntAct/BioGRID) [PMID 32296183]; SERF1B (IntAct/BioGRID) [PMID 32296183]; SERP2 (IntAct/BioGRID) [PMID 32296183].
ELOVL4 interacts with SFT2D2 (IntAct/BioGRID) [PMID 32296183]; SLC18A2 (BioGRID) [PMID 33961781]; SLC24A3 (BioGRID) [PMID 33961781]; SLC30A3 (IntAct/BioGRID) [PMID 32296183]; SLC30A8 (IntAct/BioGRID) [PMID 32296183]; SLC39A4 (BioGRID) [PMID 26186194, 33961781]; SLC5A6 (BioGRID) [PMID 33961781]; SLC5A8 (BioGRID) [PMID 33961781]; SLC7A1 (IntAct/BioGRID) [PMID 28514442, 33961781]; SLC7A14 (BioGRID) [PMID 33961781]; SNORC (IntAct/BioGRID) [PMID 32296183]; STX3 (IntAct/BioGRID) [PMID 32296183]; SV2A (BioGRID) [PMID 33961781]; SYNDIG1 (IntAct/BioGRID) [PMID 32296183]; TECR (IntAct/BioGRID) [PMID 32296183]; TF (IntAct/BioGRID) [PMID 32296183]; TMEM11 (IntAct/BioGRID) [PMID 32296183]; TMEM128 (IntAct/BioGRID) [PMID 32296183]; TMEM19 (IntAct/BioGRID) [PMID 32296183]; TMEM199 (IntAct/BioGRID) [PMID 32296183]; TMEM203 (IntAct/BioGRID) [PMID 32296183]; TMEM218 (IntAct/BioGRID) [PMID 32296183]; TMEM222 (IntAct/BioGRID) [PMID 32296183]; TMEM242 (IntAct/BioGRID) [PMID 32296183]; TMEM243 (IntAct/BioGRID) [PMID 32296183].
ELOVL4 interacts with TMEM254 (IntAct/BioGRID) [PMID 32296183]; TMEM42 (IntAct/BioGRID) [PMID 32296183]; TMEM44 (IntAct/BioGRID) [PMID 32296183]; TRARG1 (BioGRID) [PMID 32296183]; TREX1 (IntAct/BioGRID) [PMID 32296183]; TSNARE1 (IntAct/BioGRID) [PMID 32296183]; UBE2J1 (IntAct/BioGRID) [PMID 32296183]; UNC50 (IntAct/BioGRID) [PMID 32296183]; VAMP1 (IntAct/BioGRID) [PMID 32296183]; VAMP3 (IntAct/BioGRID) [PMID 32296183]; VAMP4 (IntAct/BioGRID) [PMID 32296183]; VAMP5 (IntAct/BioGRID) [PMID 32296183]; VAPB (IntAct/BioGRID) [PMID 32296183]; YIF1A (IntAct/BioGRID) [PMID 32296183]; YIPF6 (IntAct/BioGRID) [PMID 32296183]; ZDHHC12 (BioGRID) [PMID 33961781]; ZDHHC21 (IntAct/BioGRID) [PMID 32296183]; ZFPL1 (IntAct/BioGRID) [PMID 32296183].